leukoencephalopathy
Homo sapiens, Harmonizome dataset GeneRIF Biological Term Annotations

This term describes abnormality of the white matter of the cerebrum resulting from damage to the myelin sheaths of nerve cells. (Human Phenotype Ontology, HP_0002352)

Set type: biological term
Association: gene-biological term associations from literature-supported statements describing functions of genes
Measurement: association by literature curation

Genes (33):
DARS2, TUBB4A, CCL5, JAG1, PDCD1, RNASET2, CEBPB, MARS2, LPA, HIF1A, XCL1, MTHFR, MLC1, CCR5, EARS2, HTRA1, CLCN2, LMNB1, NOTCH3, MECP2, GCDH, POLR3A, EIF2B5, SDHAF1, MCL1,
POLR3B, CSF1R, AARS2, HEPACAM, SELL, NDUFS1, CCR2, COA8
